Organism: Homo sapiens
Source: Enrichr library PFOCR Pathways 2023
Set type: genes read from a pathway figure of a published paper
Resource: https://pfocr.wikipathways.org/

Genes (16):
ATG101, MTOR, ATG12, ATG7, BCL2, ATG4B, ATG16L1, ULK1, ATG5, ATG3, DEPTOR, STX17, ATG10, UVRAG, AMBRA1, ATG13

Gene list: PMC6251060 F1
Study: PMC6251060
